Organism: Homo sapiens
Source: Harmonizome dataset HMDB Metabolites of Enzymes
Set type: metabolite
Association: protein-metabolite associations by manual literature curation
Measurement: association by literature curation

Genes (34):
APOA1 APOA4 APOA5 APOB APOC3 APOE CD36 CEL CES1 CETP CPT1A CPT1B CPT2 DGAT1 DGAT2 LIPA LIPC LIPE LIPF LIPG LPL MGLL MOGAT1 MOGAT2 MOGAT3
MTTP P4HB PLB1 PNLIP PNLIPRP1 PNLIPRP2 PNPLA3 PNPLA4 SLC27A1

Gene list: TG(22:1(13Z)/20:4(8Z,11Z,14Z,17Z)/22:2(13Z,16Z))
Link: http://www.hmdb.ca/metabolites/HMDB51840
